Organism: Mus musculus
Source: Gene Ontology annotations
Aspect: biological process
Evidence codes: IDA direct assay; IEA electronic annotation; IMP mutant phenotype; ISO sequence orthology

Genes annotated directly (4):
- Bmpr1a (bone morphogenetic protein receptor, type 1A): acts upstream of or within, IMP (results in development of notochordal plate) PMID:15136140
- Nodal (nodal growth differentiation factor): acts upstream of or within, IMP PMID:11311163; IMP PMID:14511481 | involved in, IEA; ISO
- Smim43 (small integral membrane protein 43): involved in, IMP PMID:35810171
- Zfp36l1 (zinc finger protein 36, C3H type-like 1): involved in, IDA PMID:24733888

Further genes annotated to more specific terms (2):
Apela Fgf8

GO term: mesendoderm development
The process whose specific outcome is the progression of the mesendoderm over time, from its formation to the mature structure. In animal embryos, mesendoderm development gives rise to both mesoderm and endoderm tissues.
Identifier: GO:0048382
Parent terms: is a anatomical structure development; part of endoderm development; part of mesoderm development
Child terms with annotated genes: mesendoderm migration (2)
